# positive regulation of oxidative stress-induced neuron intrinsic apoptotic signaling pathway

Organism: Xenopus laevis
Source: Gene Ontology annotations
Aspect: biological process
Evidence codes: IEA electronic annotation

Any process that activates or increases the frequency, rate or extent of oxidative stress-induced neuron intrinsic apoptotic signaling pathway.

Genes annotated directly (2):
- fbxw7.L (F-box and WD repeat domain containing 7 L homeolog): acts upstream of or within, IEA
- fbxw7.S (F-box and WD repeat domain containing 7 S homeolog): acts upstream of or within, IEA

Identifier: GO:1903378
Synonyms: positive regulation of neuron intrinsic apoptotic signaling pathway in response to oxidative stress; up regulation of neuron intrinsic apoptotic signaling pathway in response to oxidative stress; up-regulation of neuron intrinsic apoptotic signaling pathway in response to oxidative stress; upregulation of neuron intrinsic apoptotic signaling pathway in response to oxidative stress
Parent terms: is a positive regulation of neuron apoptotic process; is a positive regulation of oxidative stress-induced intrinsic apoptotic signaling pathway; is a regulation of oxidative stress-induced neuron intrinsic apoptotic signaling pathway
Regulates: positively regulates neuron intrinsic apoptotic signaling pathway in response to oxidative stress
